base-excision repair
Candida parapsilosis CDC317, Gene Ontology annotations

In base excision repair, an altered base is removed by a DNA glycosylase enzyme, followed by excision of the resulting sugar phosphate. The small gap left in the DNA helix is filled in by the sequential action of DNA polymerase and DNA ligase.

Identifier: GO:0006284
Synonyms: BER
Parent terms: is a DNA repair
Child terms with annotated genes: base-excision repair, AP site formation (2)
Aspect: biological process
Evidence codes: IEA electronic annotation

Genes annotated directly: acts upstream of or within, IEA (6):
OGG1, FPG1, CPAR2_406980, CPAR2_102960, CPAR2_404610, CPAR2_204230

Further genes annotated to more specific terms (2):
CPAR2_101630, CPAR2_206120
